# acyl carrier activity

Organism: Gallus gallus
Source: Gene Ontology annotations
Aspect: molecular function
Evidence codes: IBA biological aspect of ancestor

Binding an acyl group and presenting it for processing or offloading to a cognate enzyme. Covalently binds the acyl group via a phosphopantetheine prosthetic group and mediates protein-protein interactions with the enzyme conferring specificity. The acyl carrier protein (ACP) presents substrates to enzymes involved in fatty acid biosynthesis or in polyketide secondary metabolite biosynthesis.

Genes annotated directly (1):
- NDUFAB1 (NADH:ubiquinone oxidoreductase subunit AB1): enables, IBA

Identifier: GO:0000036
Synonyms: ACP phosphopantetheine attachment site binding involved in fatty acid biosynthetic process
Parent terms: is a ACP phosphopantetheine attachment site binding; is a phosphopantetheine-dependent carrier activity
